# KEGG_MEDICUS_REFERENCE_ENDOSOMAL_RAB_CYCLES

Organism: Homo sapiens
Source: MSigDB 2026.2.Hs, KEGG MEDICUS pathways

Pathway Definition from KEGG: RAB5(GDP) -- RABGEF1 -> RAB5(GTP) -- (MON1+CCZ1) -> RAB7(GTP) -- (TBC1D15,TBC1D17) -> RAB7(GDB). Endosomal Rab cycles. Pathway ID: N01760. Pathway type: Reference. Pathway class: nt06536 Mitophagy.

Members (11):
- CCZ1 (CCZ1 vacuolar protein trafficking and biogenesis associated)
- MON1A (MON1 vesicular trafficking associated A)
- MON1B (MON1 vesicular trafficking associated B)
- RAB5A (RAB5A, member RAS oncogene family)
- RAB5B (RAB5B, member RAS oncogene family)
- RAB5C (RAB5C, member RAS oncogene family)
- RAB7A (RAB7A, member RAS oncogene family)
- RAB7B (RAB7B, member RAS oncogene family)
- RABGEF1 (RAB guanine nucleotide exchange factor 1)
- TBC1D15 (TBC1 domain family member 15)
- TBC1D17 (TBC1 domain family member 17)

Exact source: N01760
